regulation of response to wounding
Bos taurus, Gene Ontology annotations

Any process that modulates the frequency, rate or extent of response to wounding.

Identifier: GO:1903034
Synonyms: regulation of physiological response to wounding
Parent terms: is a regulation of response to stress
Regulates: regulates response to wounding
Child terms with annotated genes: regulation of axon regeneration (11); regulation of wound healing (84); regulation of inflammatory response to wounding (5); negative regulation of response to wounding (46); positive regulation of response to wounding (44)
Aspect: biological process
Evidence codes: IEA electronic annotation

Genes annotated directly (1):
- IL10 (interleukin 10): involved in, IEA

Further genes annotated to more specific terms (97):
- A0A3Q1MBI9
- A0AAF6ZA83
- ABHD17A (abhydrolase domain containing 17A, depalmitoylase)
- ACTG1 (actin gamma 1)
- ADAMTS18 (ADAM metallopeptidase with thrombospondin type 1 motif 18)
- ADRA2A (adrenoceptor alpha 2A)
- AJAP1 (adherens junctions associated protein 1)
- ALOX12 (arachidonate 12-lipoxygenase, 12S type)
- ALOX5 (arachidonate 5-lipoxygenase)
- ANXA1 (annexin A1)
- APOE (apolipoprotein E)
- APOH (apolipoprotein H)
- ARFGEF1 (ADP ribosylation factor guanine nucleotide exchange factor 1)
- CADM4 (cell adhesion molecule 4)
- CCN4 (cellular communication network factor 4)
- CD109 (CD109 molecule)
- CD9 (CD9 molecule)
- CLDN1 (claudin 1)
- CLDN3 (claudin 3)
- CLDN4 (claudin 4)
- CLEC7A (C-type lectin domain containing 7A)
- CNTF (ciliary neurotrophic factor)
- CPB2 (carboxypeptidase B2)
- DMTN (dematin actin binding protein)
- DSC2 (desmocollin 2)
- DUOX1 (dual oxidase 1)
- EMILIN2 (elastin microfibril interfacer 2)
- ENPP4 (ectonucleotide pyrophosphatase/phosphodiesterase 4)
- EPHA4 (EPH receptor A4)
- EPHB2 (EPH receptor B2)
- EPPK1 (epiplakin 1)
- EXTL3 (exostosin like glycosyltransferase 3)
- F11 (coagulation factor XI)
- F12 (coagulation factor XII)
- F2 (coagulation factor II, thrombin)
- F2R (coagulation factor II thrombin receptor)
- F2RL1 (F2R like trypsin receptor 1)
- FERMT1 (FERM domain containing kindlin 1)
- FGA (fibrinogen alpha chain)
- FGF2 (fibroblast growth factor 2)
- FGG (fibrinogen gamma chain)
- FIGNL2 (fidgetin like 2)
- FKBP1B (FKBP prolyl isomerase 1B)
- FOXA2 (forkhead box A2)
- FOXC2 (forkhead box C2)
- GP1BA (glycoprotein Ib platelet subunit alpha)
- GRN (granulin precursor)
- HBEGF (heparin binding EGF like growth factor)
- HPSE (heparanase)
- HRAS (HRas proto-oncogene, GTPase)
- HRG (histidine rich glycoprotein)
- IL17A (interleukin 17A)
- INPP5F (inositol polyphosphate-5-phosphatase F)
- INSL3 (insulin like 3)
- KANK1 (KN motif and ankyrin repeat domains 1)
- KLKB1 (kallikrein B1)
- KNG1 (kininogen 1)
- MMRN1 (multimerin 1)
- MTOR (mechanistic target of rapamycin kinase)
- MYLK (myosin light chain kinase)
- NFE2L2 (NFE2 like bZIP transcription factor 2)
- OPN5 (opsin 5)
- P00974
- PDGFA (platelet derived growth factor subunit A)
- PHLDB2 (pleckstrin homology like domain family B member 2)
- PLAU (plasminogen activator, urokinase)
- PLG (plasminogen)
- PRDX2 (peroxiredoxin 2)
- PRKCD (protein kinase C delta)
- PRKCE (protein kinase C epsilon)
- PRKG1 (protein kinase cGMP-dependent 1)
- PROC (protein C, inactivator of coagulation factors Va and VIIIa)
- PTN (pleiotrophin)
- PTPRS (protein tyrosine phosphatase receptor type S)
- RREB1 (ras responsive element binding protein 1)
- RTN4RL1 (reticulon 4 receptor like 1)
- SCARF1 (scavenger receptor class F member 1)
- SERPINB10 (serpin family B member 10)
- SERPINC1 (serpin family C member 1)
- SERPINE1 (serpin family E member 1)
- SERPINE2 (serpin family E member 2)
- SERPINF2 (serpin family F member 2)
- SH2B3 (SH2B adaptor protein 3)
- SMAD3 (SMAD family member 3)
- SMOC2 (SPARC related modular calcium binding 2)
- SRSF6 (serine and arginine rich splicing factor 6)
- ST3GAL4 (ST3 beta-galactoside alpha-2,3-sialyltransferase 4)
- STAT3 (signal transducer and activator of transcription 3)
- STK24 (serine/threonine kinase 24)
- TFPI (tissue factor pathway inhibitor)
- THBS1 (thrombospondin 1)
- TMEM97 (transmembrane protein 97)
- TMSB4 (thymosin beta-4-like)
- TMX1 (thioredoxin related transmembrane protein 1)
- TNFRSF12A (TNF receptor superfamily member 12A)
- VIL1 (villin 1)
- WNT4 (Wnt family member 4)
